Organism: Xenopus tropicalis
Source: Gene Ontology annotations
Aspect: biological process
Evidence codes: IBA biological aspect of ancestor; IEA electronic annotation; ISS sequence or structural similarity

Genes annotated directly (2):
- ctnna2 (catenin alpha 2): acts upstream of or within, ISS | involved in, IBA
- flrt3 (fibronectin leucine rich transmembrane protein 3): acts upstream of or within, ISS

Genes annotated directly: acts upstream of or within, IEA (37):
cdh1, cdh10, cdh11, cdh12, cdh13, cdh15, cdh16, cdh17, cdh18, cdh19, cdh2, cdh20, cdh22, cdh23, cdh24, cdh26, cdh3, cdh4, cdh5, cdh6, cdh7, cdh8, cdh9, cdhr2, cdhr4,
cdhr5, dchs2, esam, LOC100492690, LOC100493382, LOC100494743, LOC100494903, LOC100494953, LOC101733157, LOC108644500, LOC108646195, vezt

Genes annotated directly: acts upstream of or within, IEA | involved in, IBA (10):
pkp2, ctnnd1, pkp3, dchs1, cdhr1, fat3, pkp4, arvcf, ctnnd2, pkp1

Genes annotated directly: involved in, IBA (100):
adgrl3, alcam, bcam, boc, cdhr3, cdon, celsr1, chl1, cntn1, cntn2, cntn4, cntn5, ctnna1, ctnnb1, dcc, dlg1, dlg2, dlg4, dsc3, dsg1, dsg2, erbin, fat1, fblim1, hspg2,
icam5, igdcc3, igdcc4, iglon5, igsf11, igsf5, igsf9, igsf9b, itga1, itga10, itga11, itga2, itga2b, itga3, itga4, itga5, itga6, itga7, itga8, itga9, itgad, itgae, itgal, itgav, itgb1,
itgb4, itgb5, itgb6, itgb7, itgb8, itgbl1, jam3, jup, kirrel1, kirrel2, kirrel3, l1cam, lims1, LOC101735096, LOC116407722, LOC116407803, LOC116410963, lpp, lrrc1, lrrc7, mcam, mpz, mpzl2, neo1, nfasc,
nhsl1, nphs1, nrcam, pcdh8, pcdh8.2, pcdh8l, pecam1, perp, plpp3, ptprs, robo1, robo2, robo3, robo4, scrib, sdk2, srpx2, tjp1, tjp2, tjp3, tln1, tln2, tmem47, vsig10, vsig10l2

Further genes annotated to more specific terms (143):
- afdn (afadin, adherens junction formation factor)
- amigo1
- amigo2
- amigo3
- astn1 (astrotactin 1)
- astn2 (astrotactin 2)
- bsg (basigin (Ok blood group))
- cadm1
- cadm2
- cadm3
- cadm4
- ccdc141 (coiled-coil domain containing 141)
- cd99 (CD99 molecule (Xg blood group))
- celsr2 (cadherin EGF LAG seven-pass G-type receptor 2)
- celsr3 (cadherin EGF LAG seven-pass G-type receptor 3)
- cldn1 (claudin 1)
- cldn2 (claudin 2)
- clstn1 (calsyntenin 1)
- clstn2 (calsyntenin 2)
- clstn3 (calsyntenin 3)
- crb2 (crumbs 2, cell polarity complex component)
- cxadr
- dlk1 (delta-like 1 homolog)
- dll1 (delta-like 1)
- dll3 (delta like canonical Notch ligand 3)
- dll4 (delta-like 4)
- dner (delta/notch like EGF repeat containing)
- dscam
- dscaml1
- elfn1 (extracellular leucine-rich repeat and fibronectin type III domain containing 1)
- elfn2 (extracellular leucine-rich repeat and fibronectin type III domain containing 2)
- fat2 (FAT atypical cadherin 2)
- fat4 (FAT atypical cadherin 4)
- fermt3 (FERM domain containing kindlin 3)
- fga (fibrinogen alpha chain)
- fgb (fibrinogen beta chain)
- fgg (fibrinogen gamma chain)
- fgl1a (fibrinogen like 1A)
- fgl1b (fibrinogen like 1B)
- fras1 (Fraser extracellular matrix complex subunit 1)
- itgb2 (integrin subunit beta 2)
- itgb3 (integrin subunit beta 3)
- jam2
- lingo1 (leucine rich repeat and Ig domain containing 1)
- LOC100485160 (protocadherin-20)
- LOC100489479 (protocadherin gamma-B5)
- LOC100493106 (protocadherin gamma-B5)
- LOC100493274 (protocadherin gamma-B2)
- LOC100493418
- LOC100493445 (protocadherin gamma-B5)
- LOC100493596 (protocadherin gamma-B5)
- LOC100498521
- LOC100498645 (uncharacterized LOC100498645)
- LOC101731401 (protocadherin gamma-C5)
- LOC101731450 (protocadherin gamma-C5)
- LOC101731551 (hemicentin-1-like)
- LOC101732109 (protocadherin gamma-B1)
- LOC101732140
- LOC101733369
- LOC101734126
- LOC101734529 (protocadherin gamma-B5)
- LOC101734597 (protocadherin gamma-B2-like)
- LOC101734705 (protocadherin gamma-B1)
- LOC105946696
- LOC105946857 (protocadherin gamma-C5-like)
- LOC105946883 (protocadherin gamma-B2)
- LOC105946884 (protocadherin gamma-B2-like)
- LOC105946888 (protocadherin alpha-6)
- LOC105946889 (protocadherin alpha-6)
- LOC105946895 (protocadherin gamma-B7)
- LOC108645831
- LOC108646236 (protocadherin gamma-C5)
- LOC108646238 (protocadherin gamma-C5)
- LOC116408571
- LOC116408943
- LOC116408944
- LOC116409533 (protocadherin gamma-B7-like)
- LOC116410227
- LOC116411092 (enolase-phosphatase E1-like)
- LOC116412101
- LOC116412375
- LOC116412429
- lrrc4 (leucine rich repeat containing 4)
- lrrc4b (leucine rich repeat containing 4B)
- lrrc4c (leucine rich repeat containing 4C)
- mdga1 (MAM domain containing glycosylphosphatidylinositol anchor 1)
- mdga2 (MAM domain containing glycosylphosphatidylinositol anchor 2)
- megf10 (multiple EGF like domains 10)
- megf11 (multiple EGF-like-domains 11)
- megf6 (multiple EGF-like-domains 6)
- myot (myotilin)
- ncam1
- ncam2
- nectin1
- nectin1l1
- nectin1l2
- nectin1l2.2
- nectin1l2.3
- nectin2
- nectin3 (poliovirus receptor-related 3)
- nectin4
- negr1 (neuronal growth regulator 1)
- nexn (nexilin F-actin binding protein)
- nlgn3 (neuroligin 3)
- nptn (neuroplastin)
- ntm (neurotrimin)
- opcml
- pcdh1 (protocadherin 1)
- pcdh10 (protocadherin 10)
- pcdh11x (protocadherin 11 X-linked)
- pcdh12 (protocadherin 12)
- pcdh15 (protocadherin-related 15)
- pcdh17 (protocadherin 17)
- pcdh18 (protocadherin 18)
- pcdh19 (protocadherin 19)
- pcdh20 (protocadherin 20)
- pcdh7 (protocadherin 7)
- pcdh9 (protocadherin 9)
- pcdha13 (protocadherin alpha 13)
- pcdha5 (protocadherin alpha 5)
- pcdha6 (protocadherin alpha 6)
- pcdha8 (protocadherin alpha 8)
- pcdhac2 (protocadherin alpha subfamily C, 2)
- pcdhga11 (protocadherin gamma subfamily A, 11)
- pcdhga3 (protocadherin gamma subfamily A, 3)
- pcdhgb2 (protocadherin gamma-B5)
- pcdhgc4 (protocadherin gamma subfamily C, 4)
- plekha7 (pleckstrin homology domain containing A7)
- podxl2 (podocalyxin-like 2)
- popdc1 (popeye domain cAMP effector 1)
- postn (periostin, osteoblast specific factor)
- ret (ret proto-oncogene)
- scarf1 (scavenger receptor class F member 1)
- scarf2 (scavenger receptor class F member 2)
- selp (selectin P)
- selplg (selectin P ligand)
- sned1 (sushi, nidogen and EGF-like domains 1)
- tenm1 (teneurin transmembrane protein 1)
- tenm2 (teneurin transmembrane protein 2)
- tenm3 (teneurin transmembrane protein 3)
- tenm4 (teneurin transmembrane protein 4)
- tgfbi (transforming growth factor beta induced)
- XB5962542 (uncharacterized XB5962542)

GO term: cell-cell adhesion
The attachment of one cell to another cell via adhesion molecules.
Identifier: GO:0098609
Parent terms: is a cell adhesion
Child terms with annotated genes: homophilic cell-cell adhesion (131); heterophilic cell-cell adhesion (36); neuron cell-cell adhesion (3); leukocyte cell-cell adhesion (6); calcium-independent cell-cell adhesion (2); calcium-dependent cell-cell adhesion (28); homotypic cell-cell adhesion (9); heterotypic cell-cell adhesion (5); cell-cell adhesion mediated by cadherin (31); epithelial cell-cell adhesion (2); synaptic membrane adhesion (13)
